Phenotype: chemical compound accumulation: normal ((1->6)-beta-D-glucan)
Species: Candida albicans SC5314
Database: Candida Genome Database phenotype annotations
Parent terms: is a chemical compound accumulation: normal

Genes whose perturbation gives this phenotype (1):
- BGL2 (glucan 1,3-beta-glucosidase): null, homozygous diploid, classical genetics, normal cell wall beta-1,6-glucan PMID:9043114
